Organism: Homo sapiens
Source: Rat Genome Database disease ontology annotations
Evidence codes: EXP inferred from experiment; IAGP association of genotype and phenotype

Genes annotated directly (1):
- HSPB1 (heat shock protein family B (small) member 1): EXP from CTD; IAGP from ClinVar; IAGP from OMIM; 9 more

Disease: autosomal dominant distal hereditary motor neuronopathy 3
An autosomal dominant distal hereditary motor neuronopathy that has material basis in heterozygous mutation in the gene encoding heat-shock 27-kD protein-1 (HSPB1) on chromosome 7q11.23.
Identifier: DOID:0111207
Synonyms: DHMN2B; distal hereditary motor neuronopathy, Harding type IIB; distal hereditary motor neuronopathy type 2B; distal hereditary motor neuropathy, Harding type IIB; distal hereditary motor neuropathy type 2B; distal hereditary motor neuropathy, type IIB
Parent terms: is a autosomal dominant distal hereditary motor neuronopathy
